Organism: Caenorhabditis elegans
Source: WormEnrichr library GO Biological Process AutoRIF
Set type: genes linked to the term through PubMed papers that mention both

Genes (44):
- brap-2 (BRCA1-associated protein homolog 2)
- pmk-1 (Mitogen-activated protein kinase pmk-1)
- mus-81 (Crossover junction endonuclease MUS81)
- him-6 (RecQ-like DNA helicase blm-1)
- smc-4 (Structural maintenance of chromosomes protein 4)
- R01H2.2 (Peptidase S1 domain-containing protein)
- atz-1 (Protein atz-1)
- apn-1 (Apurinic-apyrimidinic endonuclease)
- xpf-1 (DNA repair endonuclease XPF)
- fan-1 (Fanconi-associated nuclease;Fanconi-associated nuclease 1 homolog)
- gen-1 (GEN1 Holliday junction resolvase homolog)
- wrn-1 (ATP-dependent helicase wrn-1)
- daf-16 (Forkhead box protein O)
- skn-1 (BZIP domain-containing protein;Protein skinhead-1)
- cku-80 (ATP-dependent DNA helicase II subunit 2;Ku C-terminal domain-containing protein;Ku_PK_bind domain-containing protein)
- cosa-1 (Cyclin N-terminal domain-containing protein)
- smo-1 (Small ubiquitin-related modifier)
- lig-4 (DNA ligase IV)
- smc-3 (Structural maintenance of chromosomes protein 3)
- htp-3 (HORMA domain-containing protein)
- elt-2 (Transcription factor elt-2)
- slx-1 (Structure-specific endonuclease subunit SLX1 homolog)
- fcd-2 (FANCD2)
- brc-1 (Breast cancer type 1 susceptibility protein homolog;RING-type E3 ubiquitin transferase BRCA1)
- xpc-1 (XPC (Xeroderma Pigmentosum group C) DNA repair gene homolog)
- dpy-27 (Chromosome condensation protein dpy-27)
- exo-1 (Exonuclease 1)
- syp-3 (Synaptonemal complex protein 3)
- hus-1 (Checkpoint protein)
- xpa-1 (XPA C-terminal domain-containing protein)
- lys-4 (LYSozyme)
- brc-2 (DNA repair protein brc-2)
- set-1 (Histone-lysine N-methyltransferase set-1;SET domain-containing protein)
- set-2 (Histone-lysine N-methyltransferase set-2)
- mrt-1 (5' exonuclease Apollo)
- rad-51 (DNA repair protein RAD51 homolog)
- brd-1 (BRCA1-associated RING domain protein 1)
- exo-3 (DNA-(apurinic or apyrimidinic site) endonuclease;exodeoxyribonuclease III)
- dog-1 (Helicase ATP-binding domain-containing protein)
- csb-1 (DNA repair and recombination protein RAD54-like)
- ung-1 (Uracil-DNA glycosylase)
- mpk-1 (Mitogen-activated protein kinase mpk-1)
- nth-1 (Endonuclease III homolog)
- sgo-1 (Shugoshin)

Gene set: nucleotide-excision repair (GO:0006289)
